NELFB (negative elongation factor complex member B)
Homo sapiens, ChIP-Atlas target genes

Method: ChIP-seq peaks within 1 kb of the transcription start site, averaged over public experiments; at most 1,000 genes are listed

Genes ranked by mean peak score (1000):
EIF1, HNRNPAB, H3-3B, SRSF7, ACTB, POLR2J3, FUS, ZBTB4, POLR2A, CALM1, HNRNPA2B1, CBX3, RPLP0, UBC, RPS2, MKNK2, TRAF7, HSPA1B, JPT1, EEF2, DNAJC25-GNG10, DNAJC25, ATF4, H1-10, SRSF3,
RPL3, EEF1A1, CIRBP, TRIM28, FSCN1, HNRNPH1, RPS20, UBE2S, RPL13A, PABPC1, CKB, NXF1, H4C15, H4C14, JUND, RPS12, CEBPA, RPL12, LRSAM1, MAT2A, SRSF2, MFSD11, LRCH4, FBXO24, MYLIP,
TOB1, CSRNP2, RPL8, EIF4G2, FAM53C, CDC25C, H2AX, RPS27, TRA2B, SRSF6, KLF6, IBA57, TUBA1B, SOCS1, CALR, RHOB, H4C11, CALM2, SPTAN1, HSP90AB1, HEXIM1, CKS2, EIF4A3, EIF4A1, DGAT1,
ID4, CYCS, PCIF1, CSKMT, C11orf98, POR, ZBTB37, RPL18A, OAZ1, TUBB4B, IER5, RPLP1, RPS15, PPIA, CTNNB1, GADD45B, SLC38A2, YWHAG, TAF4, ID2, ZFAND5, FGFR1, ZNF143, SRSF10, SLC7A5,
IFRD1, DHX9, C19orf48P, HNRNPC, RPL10A, RPL13, RPL15, NKIRAS1, CFL1, MTRFR, AGK, PUF60, SETD5, TAF15, ZNFX1, RBMX, RPL28, CCN1, H2AZ1, RPL36, TRA2A, DDX5, ZNF425, ZNF398, USP42,
TRAF4, RPL5, SESN2, NPM1, NASP, RPS19, PRDX1, DDX3X, NUCLEOLIN, SLC3A2, UTP4, DERPC, CHTF8, YWHAH, H2BC11, H2AC11, HSP90AA1, GTF2A1, SRSF5, CA11, ZWILCH, RPL4, RPSA, TMBIM6, PFKFB3,
DESI2, H2AC19, H2AC18, MICU2, RPL35, ARPC5L, EIF5, RPS16, RCC1, HEXIM2, FTH1, RPS4X, LRPAP1, RPS8, HAPSTR1, VAMP1, EIF4A2, H3C15, H3C14, SFPQ, RNPS1, UBB, RPL11, SARAF, ACTR3B,
RBM14-RBM4, RBM14, TOB2, RPL37A, RPS26, MTHFD2, NCBP3, KIF5B, RBM12, CPNE1, SNRNP70, BRD2, KDM4B, MRPS18B, ITPRIP, FAM133B, EXT1, SGF29, KANSL2, KLF7, FOS, H3C2, GLUL, CCNL1, TMSB10,
RPS6, AFF1, RSRP1, YWHAQ, GAPDH, HNRNPL, SLC1A5, NAGK, POLE4, PCF11, RPS3, EIF2S2, DNAJA1, APTX, ATP6V0C, STMN1, BAIAP2, MAFA, GNAS, ARL6IP1, UBE2V2, PRMT2IP, POLR3D, H4C5, RPL10,
RPL7A, MED22, INO80C, H1-0, SREBF1, POLR2C, PCBP2, SPHK2, RPL18, SPECC1L, BTG1, H1-4, H3C13, NKD2, LUC7L, KNTC1, SIRT1, HDAC4, SF3A1, CCDC157, H1-2, BSG, SDCBP, LZTR1, ESYT2,
JRK, SMG5, PRADC1, CCT7, PABPC4, FAM43A, NABP1, NFYC, RPS14, NCOA5, TPI1, RPL32, ZSWIM6, ODC1, RPL27A, RPL26, RACK1, MCL1, UBAP2, TOR1AIP2, IER5L, TGOLN2, HNRNPA1, G3BP1, CBX5,
ZC3H6, HES6, VCL, NARF, KDM4A, ASH2L, RPL36A-HNRNPH2, RPL36A, BTK, ATAD2, TSPAN4, POLR2L, WDR74, ZC3H3, SECISBP2, DYNLL2, NOP58, FGFR3, INTS5, EIF4H, ARL15, WTAP, SOD2, TSPAN3, TSPAN10,
NPLOC4, POLG, HMGB2, VASN, RAB7A, NANS, TAF8, SRRM2, NUFIP2, DNMT1, DUSP1, TUBA1C, CSE1L, PSMD8, H2BC21, H2AC20, H2AC21, C11orf96, TAF1D, SLC25A33, BKGD, NOM1, CZIB, SNX16, H4C3,
RPS28, NDUFA7, NUDCD1, PCNA, HERPUD1, MRTO4, EMC1, STARD7, PTMA, S100A13, MAPK1IP1L, CHTOP, ZCWPW1, MEPCE, RAB11A, ZSWIM7, TTC19, RBM25, INTS6, METRNL, DNTTIP2, KLF10, FBXO31, RELT, KHDC4,
DNAJB1, MAPK8, RPL31, STIP1, H2BC17, H2AC17, DDX19B, AARS1, SHISA2, ULK2, EZH2, TSPYL2, MANBAL, C5orf24, TNPO1, OAT, RPL38, DENND6A, TMEM242, MAPK14, ASH1L, RSAD1, TFRC, H2AZ2, EGR1,
PIK3R3, DYNLL1, RC3H2, JUN, LOC100287896, LIPT2, H2BC26, H2AC25, NRF1, MATR3, GFPT2, CNNM4, TUBB3, LRPPRC, HMGB1, ELOB, H4C1, H3C1, PRDX3, NTMT1, RPL41, H4C16, ADSL, IMPDH2, PIM3,
TUBB2A, CSDE1, CENPBD1P, PRRC2A, FAM222A, NDUFB2, ARF6, H4C12, FASN, RABGEF1, AMD1, BCOR, TAF7, LANCL2, ARIH1, ATXN7L2, MAP1LC3B, SLC25A3, TACC1, BCL2L11, RASL11B, UBE2Z, DPY19L4, RPL23A, RABGGTB,
ZKSCAN2, NOL10, LUC7L2, ATP5F1B, PTPN2, LSM14A, RPS10-NUDT3, RPS10, TVP23B, GLO1, LMTK2, SLBP, TRIM25, DRG1, RNF19B, RCE1, NUP133, GTF2B, FASTKD4, ISCA1, EIF3B, KIF27, AZIN1, HSPA5, TCP1,
MRPL18, LUC7L3, TARDBP, RAVER1, GLS, RPS23, ATP6AP1L, JUNB, NEK9, ATF3, SSBP1, OSR2, MANF, CD81, PRKRA, PJVK, FPGS, SRCAP, LOC730183, AKIRIN2, DCAF8, STT3B, BCLAF1, UBA52, FAM168B,
SMURF2, ANKRD13C, SLC20A1, INTS15, KDM3A, TPST1, PTDSS1, MTERF3, SRSF9, MTF2, ADPRS, RPL14, ACTN4, AKIRIN1, SET, IPO9, AFF4, NBN, ZNF503, ITFG2, ZNF7, SLC6A8, PNCK, COX20, RPL24,
FOCAD, BCAP29, H3C10, YWHAE, XBP1, HNRNPA0, CABYR, HES4, ARF1, RNF220, SMC5, PRPF38B, SERBP1, SSU72, VPS52, RPS18, NRARP, ZNF706, RPL6, TADA2A, ACACA, PSME3, H2BC12, H2AC12, ING5,
TIGD5, EEF1D, YBX1, SHB, FTL, PNRC2, ZKSCAN1, MACROH2A1, ZBED8, TXLNA, NPTX2, CCDC90B, HSPE1-MOB4, HSPE1, HSPD1, PBRM1, GNL3, BACH1, SQSTM1, TM2D1, SAR1A, PKM, AARS2, TP53BP2, PPDPF,
STK17A, DDX59, KATNBL1, PNPLA2, USP1, E2F3, FARP2, UGP2, FAM3C, RPS24, GORASP2, PRMT5, SREK1, POLDIP3, PPP1CC, NIPSNAP2, ZNF326, SNX5, MGME1, PUS7, TTPAL, NOCT, HMGN1, ELAC1, METTL25B,
ISG20L2, RPS5, RBM12B, RPL30, MRPS28, RRP1B, HSF2BP, MYH9, ARMC5, UGCG, PFN1, RPL37, RPL17-C18orf32, RPL17, MCUR1, PSTK, MARCHF7, ZDHHC4, CREM, ATXN2L, SNRPB, NPRL3, ALG6, CCT2, KCTD7,
CDC6, TATDN1, NDUFB9, EIF3L, ANKRD54, KPNA2, MKRN2, GMNN, WDR43, TANC1, SELENOW, PITRM1, NKD1, EHD1, TIMM17A, TBL2, RPL22L1, ZNF18, CLK1, ATG10, PANK3, HIF1A, EIF1AX, TMEM184B, SEC61G,
PGAP2, DEGS1, SLC39A10, SIL1, EPC2, CCDC88A, NUDT15, ZNF24, DNAJC9, HNRNPDL, SPATS2, CBX4, CLSPN, CHMP4A, PPRC1, TMEM18, PNRC1, MMAA, SACK1D, WARS2, TMEM71, RPS29, PHF20L1, CCND1, PSMA4,
DMWD, MRPS33, SBDS, PBLD, HNRNPH3, ZNF248, HSPA8, GOLGB1, CPSF6, GPX4, RIPK2, GDI2, PELI1, ECHS1, CHAMP1, CANX, RARS1, RABGAP1, E4F1, ETFA, SLC25A5, VCP, URB2, TAF5L, ING1,
UBP1, PAIP1, HSPA12A, AHCTF1, PDLIM7, SRRT, GPHRB, C2CD5, COMMD1, CCT4, PTPN11, FBH1, ANKRD16, ZNF236, MAN2C1, ZFAND2A, TSC22D2, SRSF1, NOP53, SLC16A1, C16orf95, CNBP, ARL8B, TKFC, MCM7,
DDB1, AP4M1, ARHGAP35, BZW1, WDR1, SKP1, TUBGCP5, PLXNA3, UBE2D3, TRMT10C, DENR, VRK1, VDAC2, AFG3L2, LATS1, COQ2, SKA3, MRPL57, SMN2, SMN1, HNRNPU, YLPM1, SMCHD1, JAGN1, RASD1,
TOP3B, VMA12, POLDIP2, RPLP2, GPHRA, GPAT4, DPYSL2, PPP2CB, HEATR5A, KANSL3, PEX7, CDC5L, BICD2, ADPGK, FER, ENOPH1, ETNK1, SDCBP2, RPAP3, RALY, CSRNP1, PRRG2, NOSIP, PTPN1, PPIF,
ABHD3, CDCA4, RUFY1, KHDRBS1, RFX3, NAE1, RPS15A, NAA60, PMS1, ORMDL1, PMAIP1, IMMT, GADD45A, CDKN2AIP, CDK13, HMGN2, ZNF574, GTF2H5, ANKRD17, SLC5A6, ATRAID, USPL1, DHRS12, RHBDD3, EWSR1,
ATRIP, ATG4D, CCT8, ARC, FAM120B, CLIC4, MRPS21, MICU3, PUM1, RPS3A, PTPRA, CCDC137, KIF1B, THAP7, POLR1F, H3-3A, UQCC2, SENP5, CYC1, PNN, PDZD8, PRRC2B, ZNF280C, ACYP2, SMARCC1,
LRIF1, UBE2A, DNAJC27, PDCD6, STYXL1, GARS1, RPL29, IPO7, PTBP1, TRPC1, OGDH, CDK12, HSF1, ERRFI1, BOP1, TIMM44, RBM8A, GART, SMIM12, RPL7, RDH10, SF3B4, MBD3, UBQLN1, MTG1,
HNRNPM, RTL10, GNB1L, TRAF6, RAG1, BCL7B, BAIAP3, ASCC1, ANAPC16, RPL39, GUK1, DIP2A, KHSRP, BMP2K, THADA, HELLS, ATG7, ZFAND1, PTCD1, CPSF4, RBMXL1, PARS2, KYAT3, C2orf42, C8orf33,
RBBP6, BMS1, LIN7C, HLA-E, DDX17, XRN2, RPS21, SLC39A13, FMC1-LUC7L2, FMC1, XKR9, LACTB2, EIF3A, ZNF655, TPM3, ACAD9, RMI1, HNRNPK, ARFGEF2, PPP1R12C, SDE2, BUB3, DPH5, POMK, H6PD,
CSNK1E, TPCN1, DRC10, IDI1, POMZP3, API5, WDR47, HMGCL, CRK, CREBZF, FBXW2, CTNNAL1, TRAP1, POFUT1, PLAGL2, H2BC18, FNTA, ZNF397, YIPF6, TM9SF3, RPL34, SLC71A1, UNC5B, GTF2H3, EIF2B1,
PSME4, CHKA, LRRC37A3, HNRNPD, DYNLT2, ERMARD, CAMTA1, ZAR1L, PPP1R8, HTRA2, BRCA2, TSEN15, RNASEH2C, LUZP1, SENP6, THUMPD2, KLHL12, RPL19, MRTFA, SUMO3, MESD, GBE1, SOD1, CEBPB, IDH2,
RPL23, RAB22A, POLR2D, C12orf57, TPRN, MLST8, ACSL3, WDR26, RPL27, PPP3CC, TIGD1, PATZ1, JMJD1C, EIF4E2, TARS3, CRLS1, ING3, TOMM20, ARF4, KAT8, USE1, RPL21, ELL, LDHA, RBM4,
MORC3, USP45, UBALD2, MTCH1, GCN1, STRN4, MYSM1, FKRP, LFNG, ENO1, BAMBI, IVNS1ABP, POLR2E, GRB2, CHURC1-FNTB, CHURC1, UQCRQ, NCKAP1, GDF9, DMTF1, PKN2, DPY19L3, ZNF511, TUBGCP2, DMAC2,
SLC35H1, ISCU, UBR4, OGA, SCFD1, TMEM65, MARCHF6, PITHD1, MOB1A, ICMT, DNAH14, METTL1, ETF1, EEF1AKMT3, SRSF4, SLC30A6, OPN3, CHML, MSANTD2, ZNF3, STMP1, RHEB, HOXD1, IGF2R, PRPF8
